Gene set: PMC2876151__F7
Species: Homo sapiens
Database: Harmonizome dataset PFOCR Pathway Figure Associations 2023
Description: Cdk1 modulates the activity of several DNA damage checkpoint proteins (Pathway Figure Optical Character Recognition, )
Study: PMC2876151
Link: https://pfocr.wikipathways.org/figures/PMC2876151__F7.html
Set type: pathway

Genes (9):
- RFC5 (replication factor C subunit 5)
- CDK1 (cyclin dependent kinase 1)
- RFC2 (replication factor C subunit 2)
- MRE11 (MRE11 double strand break repair nuclease)
- CDC20 (cell division cycle 20)
- MRC1 (mannose receptor C-type 1)
- DNA2 (DNA replication helicase/nuclease 2)
- RFC3 (replication factor C subunit 3)
- RFC4 (replication factor C subunit 4)
